# TFDP1

Organism: Homo sapiens
Source: miEAA, NPInter mature

microRNAs (44):
hsa-miR-494-3p, hsa-miR-4325, hsa-miR-3118, hsa-miR-744-3p, hsa-miR-1233-3p, hsa-miR-202-3p, hsa-miR-512-3p, hsa-miR-634, hsa-miR-373-3p, hsa-miR-4306, hsa-miR-4297, hsa-miR-21-3p, hsa-miR-490-3p, hsa-miR-500b-5p, hsa-miR-545-3p, hsa-miR-1281, hsa-miR-4270, hsa-miR-548x-3p, hsa-miR-212-5p, hsa-miR-573, hsa-miR-1324, hsa-miR-185-3p, hsa-miR-1226-3p, hsa-miR-532-3p, hsa-miR-3180-3p,
hsa-miR-495-3p, hsa-miR-105-3p, hsa-miR-1197, hsa-miR-299-3p, hsa-miR-570-3p, hsa-miR-143-3p, hsa-miR-362-5p, hsa-miR-548u, hsa-miR-491-3p, hsa-miR-302b-3p, hsa-miR-4770, hsa-miR-338-3p, hsa-miR-361-3p, hsa-miR-548p, hsa-miR-335-3p, hsa-miR-3184-5p, hsa-miR-423-3p, hsa-miR-302d-3p, hsa-miR-6088
